GO term: L-gulono-1,4-lactone dehydrogenase activity
Species: Arabidopsis thaliana
Database: Gene Ontology annotations
Description: Catalysis of the reaction: L-gulono-1,4-lactone + 2 ferricytochrome c = L-ascorbate + 2 ferrocytochrome c.
Identifier: GO:0080049
Parent terms: is a oxidoreductase activity, acting on the CH-CH group of donors, cytochrome as acceptor
Aspect: molecular function
Evidence codes: IBA biological aspect of ancestor; IDA direct assay; IEA electronic annotation

Genes annotated directly (1):
- GLDH (L-galactono-1,4-lactone dehydrogenase): enables, IDA PMID:18190525; IBA; IEA
